Gene list: Medullary cystic kidney disease
Species: Homo sapiens
Database: Enrichr library Rare Diseases AutoRIF ARCHS4 Predictions
Set type: genes associated with a disease
Resource: https://amp.pharm.mssm.edu/geneshot/

Genes (200):
CERS2, CIC, NDST1, OGDH, TMBIM1, USF2, ATN1, GSN, TPCN1, RAB35, TOM1, HDLBP, SNX33, CAPNS1, ARHGEF11, MAFG, CARM1, OGFR, PLXNB2, H6PD, PCYT2, MYO9B, CD81, PLEKHM2, NIBAN2,
SZRD1, ACADVL, SEPTIN9, TRAF7, TNS3, REXO1, CDC42BPB, TGOLN2, BSG, EPHX1, GAK, ANKRD52, EIF4G1, AP3D1, SRC, ATXN7L3, INPPL1, SYMPK, ARHGAP31, PDXK, GNA11, SPHK1, ANAPC2, ABL1, FOSL2,
U2AF2, INF2, ESRRA, CLUH, GRINA, CTNND1, CHMP4B, KHNYN, MGAT1, ISY1-RAB43, PC, PPARD, ACIN1, TNIP1, GANAB, ITPKC, RRBP1, DNM2, TMEM259, INTS1, TJP2, TAOK2, KIF1C, NECTIN2, PLCB3,
SBF1, RUSF1, DLST, SEC16A, ADIPOR2, MYO1D, AGPAT3, PNPLA6, CEP170B, ZSWIM8, NAGLU, NCOR2, BLTP2, SORBS3, EPS8L2, IER3, ZDHHC5, CLCN7, MOGS, RALGDS, CDC42EP1, ALDH4A1, ILRUN, ATXN2L, CNOT12,
LAMP1, DVL3, SCAF1, SUPT6H, FBRS, SELENOP, SEC61A1, CYFIP1, NBL1, TBC1D9B, LRP5, SMG5, GRN, PTPA, SLC4A2, NUCB1, DOT1L, PPP1R12C, PTPN23, AP1B1, KIFC3, SURF4, CEBPB, NELFB, BAG6,
SQSTM1, NFE2L1, NACC1, ARFGAP1, SNX9, NOMO1, LAMB2, ARHGEF10L, PXDC1, GAA, ACTN4, PHRF1, SLC27A4, PFKFB3, P4HB, RAB20, TICAM1, LRP1, ATRN, CTSZ, UPF1, MINK1, RAB5C, PCNX3, GIPC1,
MGAT4B, FAM120A, FURIN, KDM5C, ATP1A1, KIAA2013, AMDHD2, NOP9, MAFK, GNB2, RAPGEF1, SLC39A7, PRKCSH, PACSIN2, ZC3H12A, TMEM63B, CENPB, TRIP10, MAPKAPK2, BCL3, MAN2B1, DAB2IP, ERF, AKT1S1, CTSD,
AKT1, BCL2L2, CLPTM1, IL13RA1, MYO1C, TMEM127, ZC3H7B, POR, PRRC2A, EPAS1, SBNO2, RPTOR, WDR81, SLC38A10, ABCD1, APH1A, PLXND1, SLC12A4, ANXA11, NUMA1, PIM3, SPSB1, SDF4, FLII, NPLOC4
